Organism: Homo sapiens
Source: Harmonizome dataset Pathway Commons Protein-Protein Interactions
Set type: interacting protein
Association: protein-protein associations from low-throughput or high-throughput protein-protein interaction data
Measurement: association by data aggregation

Genes (630):
ABL1, ABR, ACAP2, ACIN1, ACOT11, ACTN4, ACTR1A, ADAM10, ADRM1, AGK, AHNAK, AIDA, AKT1S1, ALYREF, ANAPC10, ANKRD11, ANXA1, ANXA11, ANXA2, ANXA3, ANXA4, ANXA5, ANXA6, ANXA7, ANXA9,
AP1G1, AP1M2, AP2A1, AP2B1, AP3B1, AP3D1, ARAP1, ARCN1, ARF1, ARF4, ARHGAP35, ARHGAP8, ARHGEF10L, ARL1, ARL2, ARL6IP1, ARL8A, ARL8B, ASAH1, ASF1A, ASH2L, ASPSCR1, ATG5, ATG7, ATM,
ATP6V0C, ATP6V0D1, ATP6V1A, ATP6V1B2, ATP6V1C1, ATP6V1C2, ATP6V1D, ATP6V1E1, ATP6V1G1, ATP6V1H, BACH1, BAZ1A, BAZ1B, BCAP29, BCAP31, BCAS2, BCCIP, BCL7C, BIN1, BLOC1S5, BLOC1S6, C1orf35, CAB39, CACYBP, CAD,
CADPS2, CALR, CAMSAP3, CANX, CASK, CCDC50, CCDC59, CCND1, CDC23, CDC42, CDC42BPB, CDC5L, CDIPT, CDK1, CDK2, CDK4, CDK5, CELF2, CENPV, CEP55, CFL1, CHAF1A, CHD3, CHD4, CHMP1A,
CHMP1B, CHMP2A, CHMP5, CHP1, CISD2, CKAP5, CLASP1, CLTA, CLTC, CNN2, CNOT12, CNPY3, COA5, COG3, COG4, COL1A1, COMMD3, COPB1, COPB2, COPE, COPG1, COPZ1, COX5B, CPNE1, CPNE3,
CPSF6, CSE1L, CSNK1A1, CSNK2A2, CTNNB1, CTNND1, CTPS1, CUL2, DAZAP1, DCTN2, DCTN3, DES, DGKK, DGKQ, DIAPH1, DIDO1, DNAJA2, DNAJC9, DNM2, DNMBP, DOCK1, DOCK5, DOCK6, DST, DUSP3,
DYNC1H1, DYNC1I2, DYNC1LI2, DYNLL2, ECSIT, EHD1, EHD4, EIF2B1, EIF2B2, EIF2B3, EIF2B4, EIF2B5, EIF2D, ELMO3, EPB41L2, EPHA2, EPS8, EPS8L2, EPS8L3, ERGIC1, ERGIC3, ERLIN1, ERLIN2, ESS2, EXOC1,
EXOC2, EXOC3, EXOC4, EXOC5, EXOC6, EXOC7, EXOC8, FGD4, FIP1L1, FIS1, FLNB, FLOT1, FLYWCH1, FMO1, FNBP1L, FRMPD3, GAA, GATAD2A, GBF1, GCN1, GDI2, GFAP, GIGYF2, GIPC1, GLYR1,
GNA11, GNAI1, GNAI2, GNAI3, GNAS, GNB1, GNL3L, GOLIM4, GOLPH3, GOPC, GOSR1, GOSR2, GPRC5A, GRB2, GRIPAP1, GSK3B, GSTP1, GTSE1, H1-3, HCFC1, HEY1, HGS, HIKESHI, HLA-C, HMGB1,
HMMR, HNF4A, HNRNPA1, HOOK1, HOXA9, HOXB9, HOXC8, HOXC9, HSP90AA1, HSPA1B, HTT, IER3IP1, ILKAP, IPCEF1, IPO5, IQGAP1, IQGAP2, IQGAP3, IST1, JAK1, KIF1A, KIF20B, KIF2A, KIF4A, KIF5B,
KIFC1, KLC1, KLC2, KLC4, KLF16, LAMP1, LDHB, LENG1, LGMN, LGR5, LIN7C, LMO7, LRCH4, LRP10, LSM14A, LSM2, MAD2L1, MAP2K3, MAP2K4, MAP7D2, MAPK1, MAPK14, MAPK3, MAPK7, MAPK8,
MAPK8IP3, MAPKAPK3, MAPRE1, MARCKS, MARK2, MAZ, MCM2, MED30, MED8, MKI67, MOSPD2, MSANTD4, MSX1, MTOR, MVP, MYH10, MYH9, MYL12A, MYL6, MYO7B, MYOF, MZT2B, NACA, NAPG, NCAPG,
NCOR1, NEFM, NIBAN2, NRAS, NRBP1, NSF, NSMCE3, NUDC, NUP155, NUP50, OSBP, OSBPL10, PDCD4, PDCD6, PDCD6IP, PDCD7, PDS5A, PDS5B, PGAM5, PHB1, PHB2, PIK3C2B, PIK3R1, PIN1, PITPNA,
PITPNB, PKN2, PLA2G4A, PLA2G4B, PLEC, PLEK2, PLEKHA2, PLEKHA5, PLEKHA7, PLEKHF2, PLEKHG3, PLEKHH1, PLIN3, PLS1, PLS3, POLR2A, PPIL1, PPM1A, PPP1CA, PPP1CB, PPP1R7, PPP1R9B, PPP2CA, PPP4R3A, PPP5C,
PRAF2, PRC1, PRKAB1, PRKAG1, PRKAR2A, PRKCD, PRKDC, PRMT1, PRPF19, PRPF31, PSEN1, PTBP3, PTK2, PTP4A1, PTPN1, RAB10, RAB11B, RAB13, RAB14, RAB17, RAB18, RAB19, RAB1A, RAB21, RAB23,
RAB2A, RAB33B, RAB35, RAB3GAP1, RAB43, RAB5A, RAB5B, RAB5C, RAB6A, RAB7A, RAB8A, RAB8B, RAB9A, RABAC1, RABEP1, RABL3, RABL6, RAC1, RAC3, RACGAP1, RACK1, RAE1, RALA, RALB, RAN,
RANBP1, RANBP17, RANGAP1, RAP1A, RAP1GDS1, RAP2B, RAPGEF4, RASL11A, RBFOX2, RBM39, RBX1, RCBTB1, RER1, RHEB, RHOA, RHOT1, RHOT2, RIF1, RIMS1, RINT1, RMND1, RNPC3, RPL11, RPL30, RPL35A,
RPL38, RPRD1A, RPS10, RPS11, RPS14, RPS19BP1, RPS27, RPS28, RPS4X, RPS6KA5, RPS7, RRAS2, RSF1, RSU1, RTN3, SACK1D, SACM1L, SAR1A, SASH3, SCAMP1, SCAMP2, SCAMP3, SCARB2, SCFD1, SCFD2,
SCP2, SDF4, SEC16A, SEC22B, SEC23A, SEC24B, SEC31A, SEC61A1, SEC61B, SEL1L, SEPTIN10, SEPTIN11, SEPTIN14, SEPTIN2, SEPTIN7, SEPTIN8, SEPTIN9, SERPINE1, SF3B5, SFT2D3, SGK3, SHB, SIGMAR1, SKA3, SKP1,
SLC25A33, SLC30A9, SMAD2, SMAD4, SMARCA5, SMARCB1, SMC1A, SMC2, SMC3, SMC4, SNAP23, SNAP29, SNF8, SNPH, SNRNP35, SNRPA, SNRPE, SNX1, SNX12, SNX13, SNX14, SNX2, SNX3, SNX4, SNX5,
SPECC1L, SPTBN1, SRI, SRP19, SSBP1, SSRP1, STAG1, STAM, STAMBPL1, STARD10, STARD5, STAT1, STAT3, STEAP3, STOML2, STX12, STX16, STX17, STX18, STX3, STX4, STX5, STXBP2, STXBP3, SWAP70,
SYK, SYNE2, SYNJ2BP, TAF15, TAGLN2, TAP1, TAP2, TARDBP, TBC1D4, TEC, TERF2, TF, TFCP2, TFRC, THOC2, TIA1, TIMM44, TJP1, TJP2, TLN1, TLN2, TM9SF1, TMED10, TMPO, TNFAIP8,
TNPO1, TNPO2, TNRC6C, TOM1, TOPBP1, TP53, TP53BP2, TPX2, TRAPPC3, TRAPPC4, TRIM24, TRIM28, TRIM33, TRIP11, TRRAP, TUBA1A, TUBA1C, TUBB, TXLNA, TXLNG, TXN, UBC, UCHL3, UHRF1, ULK3,
UNC93B1, UPF1, UPF2, URGCP, USE1, USH1C, USHBP1, USO1, USP8, USP9X, VAC14, VAMP3, VAMP7, VAMP8, VAPA, VAPB, VASP, VAT1, VAV2, VIPAS39, VPS16, VPS18, VPS25, VPS26A, VPS28,
VPS29, VPS33A, VPS33B, VPS35, VPS36, VPS37B, VPS4A, VPS4B, VPS51, VTA1, VTI1A, WASF2, WASHC2A, WASL, WDR41, WDR48, XPO1, XPO4, XPO5, XPO7, XPOT, YIPF1, YKT6, ZFPL1, ZFYVE1,
ZMAT5, ZNF768, ZW10, ZWILCH, ZWINT

Set: BET1
Bet1 golgi vesicular membrane trafficking protein. This gene encodes a golgi-associated membrane protein that participates in vesicular transport from the endoplasmic reticulum (ER) to the Golgi complex. The encoded protein functions as a soluble N-ethylaleimide-sensitive factor attachment protein receptor and may be involved in the docking of ER-derived vesicles with the cis-Golgi membrane. Alternatively spliced transcript variants encoding different isoforms have been described but their full-length nature has not been determined. [provided by RefSeq, Jul 2008] (NCBI Entrez Gene Database, 10282)
Link: http://www.ncbi.nlm.nih.gov/gene/10282
